Phenotype: mesothoracic coxal trichoid sensillum
Species: Drosophila melanogaster
Database: FlyBase phenotype annotations (phenotypic class, or the anatomical structure affected)
Description: Any trichoid sensillum (FBbt:00005184) that is part of some mesothoracic coxa (FBbt:00004686).
Identifier: FBbt:00004364
Synonyms: mesothoracic coxal sensillum trichodeum
Parent terms: is a mesothoracic leg sensillum; is a trichoid sensillum; part of mesothoracic coxa

Genes whose perturbation gives this phenotype (1):
- tsh (teashirt): tsh<md621> PMID:10842058
